neuronal dense core vesicle exocytosis (GO:0099011)
Mus musculus, miEAA, GO Annotations indirect mature

microRNAs (5):
- mmu-miR-466d-5p
- mmu-miR-466i-5p
- mmu-miR-466k
- mmu-miR-466l-5p
- mmu-miR-466n-5p
